Conventional dendritic cell 2(cDC2), Lung, Renal adenocarcinoma
Mus musculus, CellMarker 2.0

Papers: Tumor vessel co-option probed by single-cell analysis. Cell reports 2021 (PMID 34133923)
Tissue: Lung
Condition: Renal adenocarcinoma

Marker genes (2):
- Mgl2 (macrophage galactose N-acetyl-galactosamine specific lectin 2): experiment (PMID 34133923)
- Cd209a (CD209a antigen): experiment (PMID 34133923)
